Organism: Mus musculus
Source: Gene Ontology annotations
Aspect: molecular function
Evidence codes: IBA biological aspect of ancestor; IDA direct assay; IEA electronic annotation; ISO sequence orthology; ISS sequence or structural similarity

Genes annotated directly (15):
- Hikeshi: enables, IBA; IEA
- Ipo11 (importin 11): enables, IDA PMID:11809816; IBA
- Ipo4 (importin 4): enables, ISS; IBA; IEA; ISO
- Ipo5 (importin 5): enables, IDA PMID:17143267; IBA; IEA; ISO
- Ipo9 (importin 9): enables, ISS; IBA; ISO
- Kpna1 (karyopherin subunit alpha 1): enables, IEA; IBA; ISO
- Kpna2 (karyopherin subunit alpha 2): enables, IDA PMID:15689618; IDA PMID:15719015; IEA; IBA; 1 more
- Kpna3 (karyopherin subunit alpha 3): enables, IEA; IBA
- Kpna4 (karyopherin subunit alpha 4): enables, IDA PMID:15689618; IEA; IBA; ISO
- Kpna6 (karyopherin subunit alpha 6): enables, IDA PMID:15689618; IEA; IBA
- Kpna7 (karyopherin subunit alpha 7): enables, IEA; IBA
- Kpnb1 (karyopherin subunit beta 1): enables, IDA PMID:11809816; IDA PMID:15689618; IBA; IEA; 1 more
- Nutf2 (nuclear transport factor 2): enables, ISS; IBA; ISO
- Snupn (snurportin 1): enables, IEA
- Tmco6 (transmembrane and coiled-coil domains 6): enables, IEA

Genes annotated directly: enables, IBA (7):
Ipo13 Ipo7 Ipo8 Ranbp6 Tnpo1 Tnpo2 Tnpo3

Complexes and other annotated entities (5):
- Importin complex, KPNA1 variant: enables, ISS
- Importin complex, KPNA2 variant: enables, ISS
- Importin complex, KPNA3 variant: enables, ISS
- Importin complex, KPNA6 variant: enables, ISS
- Importin complex, KPNA7 variant: enables, ISS

GO term: nuclear import signal receptor activity
Combining with a nuclear import signal (NIS) on a cargo to be transported, to mediate transport of the cargo through the nuclear pore, from the cytoplasm to the nuclear lumen. The cargo can be either a RNA or a protein.
Identifier: GO:0061608
Parent terms: is a nucleocytoplasmic carrier activity
